# RERE

Organism: Homo sapiens
Source: miEAA, miRTarBase mature

microRNAs (13):
- hsa-miR-4763-5p
- hsa-miR-596
- hsa-miR-6727-3p
- hsa-miR-4769-3p
- hsa-miR-4681
- hsa-miR-92b-3p
- hsa-miR-6501-3p
- hsa-miR-200b-3p
- hsa-miR-320a-3p
- hsa-miR-301a-3p
- hsa-miR-429
- hsa-miR-4722-3p
- hsa-miR-6817-5p
